Organism: Homo sapiens
Source: Enrichr library GO Biological Process 2026
Set type: genes annotated to a Gene Ontology biological process
Resource: http://www.geneontology.org/

Genes (15):
STAT3, CSH1, CSF2RA, CSHL1, CSH2, GH2, A1BG, GHR, PTK2, SOCS2, PIK3R1, JAK2, IGF1, PXN, GH1

Gene set: Cellular Response to Growth Hormone Stimulus (GO:0071378)
